Regulator: BCLAF1 (BCL2 associated transcription factor 1)
Species: Homo sapiens
Database: RegNetwork

Targets (230):
ACTB, ACTG1, ADPRHL1, ANKRD30BL, ATF4, AURKAIP1, B2M, BCL2, BCL2L1, BCR, BHLHE40, C12orf57, C16orf54, C6orf47, CALML3, CALML5, CAPG, CBX5, CCDC116, CCDC97, CCR7, CD68, CD74, CD79A, CEACAM21,
CEACAM5, CEACAM6, CFL1, CHD2, CLDND1, CLIC1, CLNK, CNFN, CORO1A, CRKL, CSNK2B, DARS1, DDAH2, DENND2D, DGCR8, DMKN, DNAJB4, DUSP2, DUSP22, EEF1A1, EGR1, EMD, EMG1, ETFB, FAHD2B,
FANCA, FCER2, FTL, FXYD3, GATA3, GCSAM, GP1BB, GPANK1, GPR15, GPR55, GRHL3, H1-2, H1-3, H1-4, H1-5, H1-6, H2AC11, H2AC12, H2AC13, H2AC14, H2AC15, H2AC16, H2AC17, H2AC20, H2AC21,
H2AC4, H2AC6, H2AC7, H2AC8, H2BC11, H2BC12, H2BC13, H2BC14, H2BC15, H2BC17, H2BC21, H2BC4, H2BC5, H2BC7, H2BC8, H3-3B, H3C1, H3C10, H3C12, H3C2, H3C4, H3C6, H4C1, H4C11, H4C12,
H4C2, H4C3, H4C4, H4C5, H4C8, H4C9, HCST, HIRA, HNRNPA1, HNRNPA1P10, HSH2D, HSPA1B, INO80B, IRF2, IRF4, ITGAL, ITGAX, KIF2C, KMT2E, KMT2E-AS1, KRTDAP, LEMD3, LINC00515, LSR, LY86,
MALAT1, MAPK1, MCL1, MDC1, MED15, MRPL40, MRPL44, MRPS18B, MSH5, MUS81, NBPF1, NEAT1, NME2P1, NUP214, OPTN, PARP16, PDE4DIP, PFN1, PHB2, PHF19, PI4KA, PLCG2, PMF1, POLDIP3, POLG2,
PPIL2, PPP1R10, PRAME, PRAME-AS, PROM2, PTMA, PTPN6, RANBP1, RASAL3, RCC1, RFTN1, RHOBTB3, RHOH, RNU11, RNU12, RNU4ATAC, ROCK1P1, RPL37, RPS7, RUNX3, SBSN, SDF2L1, SDR42E1, SELENOH, SF3A3,
SLC16A14, SLC2A5, SLC35B2, SLC3A2, SNAP29, SNHG1, SNHG3, SNHG32, SNORA48, SNORA67, SNORD10, SNORD12, SNORD12B, SNORD12C, SNORD25, SNORD26, SNORD27, SNORD28, SNORD29, SNORD30, SNORD31, SNORD48, SNORD52, SP140, SPN,
SRCAP, STX5, TAF12, THAP7, THAP7-AS1, TMEM107, TMSB4X, TMSB4XP8, TNFRSF17, TOP3B, TRAF1, TRMT2A, TSPOAP1, TUBA1C, TUBB, UBC, UBE2L3, UNK, USPL1, WDR74, YDJC, YWHAG, ZC3H7A, ZCCHC7, ZFAS1,
ZFP36L1, ZMPSTE24, ZNF280A, ZNF280B, ZNF365
